RNF130 (Homo sapiens): relations recorded in curated interaction databases

RNF130 interacts with ARPC4 (IntAct) [PMID 16169070]; BTNL3 (BioGRID) [PMID 33961781]; BTNL8 (IntAct/BioGRID) [PMID 26186194, 28514442, 33961781]; CACNG3 (HPRD) [PMID 16169070]; CD1B (BioGRID) [PMID 26186194]; CDC5L (IntAct/BioGRID) [PMID 20467437]; CHRNB2 (BioGRID) [PMID 33961781]; CHRNB4 (BioGRID) [PMID 33961781]; CLRN2 (BioGRID) [PMID 33961781]; EDDM3B (BioGRID) [PMID 33961781]; FGFR3 (IntAct/BioGRID/HPRD) [PMID 16169070]; GGT7 (IntAct/BioGRID) [PMID 28514442, 33961781]; HNRNPL (BioGRID) [PMID 28611215]; HTR3A (IntAct/BioGRID) [PMID 28514442, 33961781]; HTR3C (BioGRID) [PMID 26186194]; MANSC1 (IntAct/BioGRID) [PMID 28514442]; MCOLN3 (IntAct/BioGRID) [PMID 26186194, 28514442, 33961781]; MYC (IntAct/BioGRID) [PMID 21150319]; NRG1 (BioGRID) [PMID 26186194]; PCDHGA9 (BioGRID) [PMID 33961781]; PCDHGC4 (BioGRID) [PMID 33961781]; PON2 (IntAct/BioGRID) [PMID 26186194, 28514442, 33961781]; PTCH1 (IntAct/BioGRID) [PMID 26186194, 28514442, 33961781]; RHOU (BioGRID) [PMID 31871319]; SCGB1D4 (IntAct/BioGRID) [PMID 28514442, 33961781].
RNF130 interacts with SCN2A (IntAct/HPRD) [PMID 16169070]; TGFBR1 (BIND/HPRD) [PMID 15761153]; TMEM231 (BioGRID) [PMID 26186194]; TSPAN17 (BioGRID) [PMID 26186194]; TSPAN18 (BioGRID) [PMID 26186194]; UBC (BioGRID) [PMID 16549277]; UBE2D1 (IntAct/BioGRID) [PMID 16549277, 19690564]; UBE2D2 (IntAct/BioGRID) [PMID 16549277, 19690564]; UBE2D3 (IntAct/BioGRID) [PMID 16549277, 19690564]; UBE2D4 (IntAct/BioGRID) [PMID 19690564]; UBE2E1 (IntAct/BioGRID) [PMID 16549277, 19690564]; UBE2E3 (IntAct/BioGRID) [PMID 19690564]; UBE2N (IntAct/BioGRID) [PMID 19690564]; UBE2Z (IntAct/BioGRID) [PMID 19690564]; ZACN (BioGRID) [PMID 26186194].